# L-cysteine catabolic process

Organism: Arabidopsis thaliana
Source: Gene Ontology annotations
Aspect: biological process
Evidence codes: IBA biological aspect of ancestor; IDA direct assay; IEA electronic annotation; TAS traceable author statement

The chemical reactions and pathways resulting in the breakdown of L-cysteine.

Genes annotated directly (3):
- AT3G26115 (Pyridoxal-5'-phosphate-dependent enzyme family protein): involved in, TAS PMID:17853358
- CPNIFS (chloroplastic NIFS-like cysteine desulfurase): involved in, IEA
- LCD (Pyridoxal phosphate (PLP)-dependent transferases superfamily protein): acts upstream of or within, IDA PMID:22816429 | involved in, IBA

Identifier: GO:0019448
Synonyms: L-cysteine breakdown; L-cysteine catabolism; L-cysteine degradation
Parent terms: is a sulfur amino acid catabolic process; is a amino acid catabolic process; is a proteinogenic amino acid catabolic process
